ZNF79 (zinc finger protein 79)
Homo sapiens, TransmiR v3, ChIP-seq

Level 1: binding at a predicted promoter (2):
hsa-mir-3605, hsa-mir-12136

Level 2: binding at a promoter supported by high-throughput data (1):
- hsa-mir-6846
